Organism: Homo sapiens
Source: Enrichr library Rummagene signatures
Set type: gene sets mined from supplementary tables of open-access papers
Resource: https://rummagene.com/

Labelled down (442):
KDM7A LENG1 SPSB1 CBX4 UCHL1 EML5 SEC24D GNA15 ABCA1 KCNMA1 TXNIP SNN IRF7 LITAF CD52 BTN1A1 TMED9 PRAF2 H1-10 PIK3C2B SCARF1 EAF2 PDE4D H4C9 FLNB
NT5E SYTL1 LBH INKA1 TSC22D3 NCALD INSR KIAA0930 BTG2 TMC8 TSHR PDXK HBP1 TMEM200A UBL3 RNF213 WIPF1 HDAC7 CLEC2D SORL1 ZFP3 NF1 H4C3 MLKL VCAN
MAN1A2 CD276 SELENOS RRAS TRAM2 CHST2 ROBO1 ITGAX IL2RG CR1 FOXJ2 MTARC2 H4C15 RETREG1 MTDH CTSS AK8 N4BP2L1 BHLHA15 CD37 QPCT IFIT3 BMP2K NUDT12 PLPP5
ENG ICE1 H2AC4 LYST ADD2 SLC44A1 SLC25A23 POGLUT2 SOCS1 DHRS9 NR1D2 GOLGB1 SLCO3A1 HLA-DRA PAG1 PTGS1 ZXDB GAPT TLE4 MAGI3 MPRIP HLA-DOA FOS NET1 CCDC163
SPART MARCHF1 IL13RA1 SLC6A16 ICAM2 EVI2B PARP12 HLA-DOB IRF1 TREML2 MARK1 MAN2A1 FAM3C CDC14C GOLGA3 HPSE PTAFR SLC39A7 UBE2QL1 HSPA13 FBLN2 PSAP ITPRIP MYADM MMP17
SGK1 FCER2 LGALS9C ZFAT FBXO32 SRSF5 ABCB4 TP53INP1 CHD3 JMJD1C LGMN PPARA ZBTB38 BTG1 NUGGC HVCN1 PIMREG SYNE1 LTB PRKD2 VPREB3 CTNND1 GARRE1 CSGALNACT2 H4C1
LMO2 CD79B ZBP1 CD300A TLE5 GCSAM SELENOM ATP8A1 C8orf44-SGK3 CD6 DGKD GALNT10 DOK4 ALDH2 PLXNB2 GRAMD1C HSPB1 SNX29P2 IGLL1 YPEL5 KCNA3 MAGT1 IFIT2 TMC6 SYT1
TPST2 KLF7 HTR3A L1CAM LAPTM5 ZNF418 NHERF1 SLC2A3 SIGIRR SEMA4B SPATA2L TVP23C-CDRT4 KDELR3 IL15 CD69 ZNF436 NDRG1 TRANK1 GSN TIAM2 EPSTI1 TOX IER2 CCR6 DUSP6
LAIR2 ITGB2 H4C5 TRAM1 MS4A7 CCNYL1 H4C4 TVP23C TXNDC5 CNOT12 SEL1L3 MACROD2 GYPC GJA4 GRK5 GPR63 ADAM28 TOB2 FAM53B VCPKMT AQP3 FGR XBP1 CR1L CCR2
CCNYL2 DENND3 RHOQ TEX9 ITGAM ZNF831 LYL1 TVP23B RADX H4C8 CALHM2 SLC25A42 LUZP1 SMAGP KCNIP2 CYRIA DNMBP HOPX PPDPF H4C13 PLAC8 MXD4 TSHZ2 SEPTIN10 LGALS9B
SLC12A7 SLC12A6 CAMK1 TAX1BP3 SSBP3 LAPTM4B LDOC1 TET1 GPR18 SELL CD83 PGAP3 CPNE5 STAG3 BHLHE41 LCP2 ADA ITPKB GNG7 LAIR1 TRAPPC5 ZFP36 RIPOR2 PNRC1 SSPN
SELPLG ZNF880 DOP1B NOL4L TBL1Y AIF1 CACNB1 MGAT4A LRRK1 MARCKSL1 ARRDC4 H4C11 SUN2 TENT5C MCL1 SSBP2 RGS13 PARP14 LY9 NUAK2 SNTA1 ZFP36L1 ZP3 TAPT1 NOD2
GOLM2 PYCARD CCNYL3 ZNF791 KLK1 GAS6 PACS1 MX2 FLNA SESTD1 SLC16A3 SCML4 H4C6 NTNG1 PCDHGC3 CCR4 DSTYK CA5B NOP53 LMAN1 LDLRAP1 SLC2A14 DPEP2 CDKL5 BTNL9
TEX264 CYTH4 DMTF1 MEI1 BTLA MX1 YPEL3 EPB41L4A ADD3 ANXA3 CLIC4 TMEM229B ADD1 MIDN EPB41L2 CYBA CD74 TNFRSF17 GRK6 ST3GAL1 BOD1L1 UBE2J1 CD99 KLF12 HDAC5
SCPEP1 EYA2 MAP2 RAB37 FOXO1 CNKSR1 TBL1X ASAP1 YTHDC1 LRG1 LIME1 IL6R ZXDA RASGRP2 CREBRF ELK3 SDR16C5 ACSS1 CD27 TRIB2 ENC1 EIF2AK3 FRZB CTDSP2 FGD6
TBXAS1 APOL6 SCIMP FNDC3B TSPO PBXIP1 ATP10D CD38 SERTAD3 SATB1 PLPP2 CSGALNACT1 ACKR3 TCP11L2 SAMD9L SNX29 ZDHHC14 RGCC LGALS9 DNAJB9 FRY HEG1 CDKN1B SGK3 BMP6
IGLL5 CXCR3 IGF1R ARHGAP42 DDAH2 H4C12 ARRDC3 H4C16 NCF4 DUSP7 TUSC1 KLF2 CTSO H4C14 CDC14B SLCO5A1 HID1 TOR4A PCDHGA12 TECPR1 ZNF711 H4C2 B3GALT4 LARGE1 TNIK
CD247 LDLR CYB5R3 GLRX CD200 TNFSF11 DUSP10 SSH2 ZDBF2 H2AC8 CHST12 ADARB1 TRIM7 GADD45B CRELD2 GLCCI1 SLAMF1

Gene set: PMC9566906-jci-132-156254-s124.xlsx-Fig2 TIGIT B-TIGIT B Cells DOWN vsHD
Study: PMC9566906
